# FOXB1 (forkhead box B1)

Organism: Homo sapiens
Source: ChEA3 tissue library, fibroblast
Content: genes co-expressed with the factor in samples of this tissue

Co-expressed genes (300):
MIR9-1HG ATP8A2 FAM110D NOVA1 ADRB1 ZNF688 PPIAL4G MSX1 CTD-2062F14.2 ADAMTS18 RND1 HNF1B OPRK1 ABC7-42418200C9.1 TBR1 AC004386.4 GCM1 EMCN SLC25A48 CCDC170 CRB1 RIPPLY3 RP5-928E24.4 ALG14 CELF5
AC008686.1 ADPRHL1 AFMID AICDA AC083899.1 LILRA5 KB-1980E6.2 GRIA4 RP11-350G24.2 TCEANC LMO3 PSD4 PAX6 CDKL1 PPIE RP1-296G17.3 SLITRK2 ZNF66 DOK2 CD3G IFNL3P1 GAN SHISA9 ZNF285 ETV3
NIFKP4 OR8B5P STAR RPS3AP46 RP11-628J14.1 CCNDBP1 MPZL3 ASGR1 DNAJB5P1 MOBP CICP27 GPR35 SENP2 RHD RP11-329N22.2 TMPRSS11B MAS1 KLRK1 FUT2 MAPKBP1 KLF15 AC002429.5 ARK2C SFI1 SCLY
GSTO2 ITGAX NTNG2 FAR2P1 DCAKD TNIP3 LGI1 SIX3 SYT12 DAW1 IL1RAPL1 POU2F3 PPIL6 CELF4 GPLD1 EMX2 C6orf132 TRMT9B ERLIN2 TMEM41A ERBB4 MDGA2 AMER3 PPP1R9A FOXI2
RASA4B RP11-638L3.4 HINT3 GDF7 SLC16A10 TLCD2 CCL16 KRTAP4-16 RND2 MTHFD2P1 POM121L9P RBBP8P1 NOS1AP GAD2 BCL10 DPP6 RPS6P21 CFAP157 PEAK3 ELAVL3 AC074141.3 UCN3 RP11-503N18.5 H2BC26 FKBP9P1
NOVA2 ZNF578 OR7E148P AC092638.2 SKIDA1 SLC26A4 FBXO48 NPFFR1 SCUBE1 PCBD2 RP11-350E12.5 SLC5A5 ICA1 IRF4 ZNF284 SERAC1 USF1 MON1B CCNC PCDHB1 SRGAP2B PAK5 AFF2 DLX6 TEDDM1
NDRG2 LYPD4 ONECUT2 ZNF414 ANKRD34A DSTNP1 ICA1L MYH7B SIAE AC004019.10 RPS6KA6 BLTP3A C16orf54 FIS1 EFR3B SAMD12 DGAT2 HS3ST3B1 DOCK8 RP11-252A24.2 LMOD2 SULT1A1 CNR2 CACNA1E HMGN1P14
MEIOC AQR MICA PGBD4 NFATC3 PCDH17 MS4A2 PTGIR ZNF705D MAFA USP27X ANO5 AGBL2 PCDHGB6 ZNF333 ZNF652 HIF3A FMR1 GNPTAB LMX1A HS3ST2 KCNMB4 STK31 CDH4 RP1
JAKMIP2 TSPAN32 ZBTB25 DCP1A SACK1H FANCD2 ELAPOR1 RPLP0P2 LRRC37A SLC12A5 HOOK2 ZSWIM1 RREB1 SLC24A4 SLC15A1 KIF3B TMEM107 FGF18 SUZ12P1 FCGR3B AC140725.8 ANKRD13D HDC ZNF268 TRIM72
EMP2 KXD1 GPATCH2 BOD1L2 RPL6P21 RP11-69H7.2 HS3ST4 ST8SIA1 ANKS4B TECTB KDM3B ZNF286B AF165138.7 BPNT1 CD180 PGLYRP2 TTI2 SPMIP5 RP5-964H19.2 CSPG5 PROCA1 DMRTB1 ADCYAP1R1 ZNF320 METTL16
EYA1 MS4A10 SYCP3 RP11-766F14.2 SCRG1 AKR1C8 RP1-34L19.1 CTC-479C5.12 HTATSF1P1 CHRNA4 EPO GPR157 ZNF3 AP1S3 PXYLP1 GDPGP1 HAUS5 FGF8 ANKRD62 RP11-333E13.4 NUGGC RAB12 FAM76A GOLGA2P6 FBXL17
SLC29A4P1 AC115115.4 DUTP4 RP11-558F24.2 UBE3D RP11-527L4.9 IRGC CST8 RP11-51E20.1 IGKV3OR22-2 AC110754.3 CENPUP2 OR4K5 CBX1P5 RP5-994D16.11 PROSER3 MEP1AP4 GPR85 PGAM1P11 RPL23AP22 TSPAN10 KLF8P1 SLITRK4 KYNUP3 SLC25A5P9
